histone lactyltransferase activity (GO:0120301)
Mus musculus, miEAA, GO Annotations indirect mature

microRNAs (8):
- mmu-miR-344d-3p
- mmu-miR-20a-5p
- mmu-miR-132-3p
- mmu-miR-26a-5p
- mmu-miR-590-3p
- mmu-miR-344e-3p
- mmu-miR-410-3p
- mmu-miR-17-5p
